IGKV1-39 (Homo sapiens): relations recorded in curated interaction databases

IGKV1-39 interacts with METTL3 (IntAct) [PMID 29507755].